# Natural killer cell, Peripheral blood, Melanoma

Organism: Homo sapiens
Source: CellMarker 2.0
Tissue: Peripheral blood
Condition: Melanoma

Marker genes (2):
- NCAM1 (neural cell adhesion molecule 1): reported as CD56; experiment (PMID 31801909)
- PTPRC (protein tyrosine phosphatase receptor type C): reported as CD45; experiment (PMID 31801909)

Cell Ontology: CL:0000623
Papers: Discovery of specialized NK cell populations infiltrating human melanoma metastases. JCI insight 2019 (PMID 31801909)
